Relations of Homo sapiens RNF146 in MSigDB transcription factor motif sets, through Pathway Commons

RNF146 has its expression controlled by ARNT; FOXA1; FOXJ1; MAX; MEF2A; MYC; PAX3; SREBF1.